Organism: Rattus norvegicus
Source: Gene Ontology annotations
Aspect: cellular component
Evidence codes: IBA biological aspect of ancestor; IEA electronic annotation; ISO sequence orthology

Genes annotated directly (3):
- Mtrex (Mtr4 exosome RNA helicase): part of, IEA; ISO
- Rbm7 (RNA binding motif protein 7): part of, IBA; ISO
- Zcchc8 (zinc finger CCHC-type containing 8): part of, IEA; ISO

GO term: nuclear exosome targeting complex
A protein-containing complex that functions with the RNA exosome and contributes to the degradation of abberant transcripts.
Identifier: GO:0062141
Synonyms: NEXT complex
Parent terms: is a nuclear protein-containing complex
